# QR.pa

Organism: Caenorhabditis elegans
Source: WormBase anatomy annotations

post-embryonic cell of pedigree QR.pa

Genes expressed here (11):
- ani-1 (Anillin-like protein 1): WBPaper00046615
- cam-1 (Tyrosine-protein kinase receptor cam-1): WBPaper00003653; WBPaper00046000
- cor-1 (Coronin-like protein cor-1): WBPaper00042520
- egl-46 (Transcription factor egl-46): WBPaper00004624
- mig-13 (Abnormal cell migration protein 13): WBPaper00042520
- mig-2 (Ras-related C3 botulinum toxin substrate 1;Signal recognition particle protein): WBPaper00002878
- mom-5 (Protein mom-5): WBPaper00046000
- pig-1 (Maternal embryonic leucine zipper kinase): WBPaper00027680
- toe-2 (Target of ERK kinase mpk-1): WBPaper00045422
- unc-40 (Netrin receptor unc-40): WBPaper00002571
- vang-1 (Vang-like protein): WBPaper00055913

Identifier: WBbt:0007282
Parent terms: is a post-embryonic cell
